Gene list: dipeptidyl
Organism: Homo sapiens
Source: Harmonizome dataset GeneRIF Biological Term Annotations
Set type: biological term
Association: gene-biological term associations from literature-supported statements describing functions of genes
Measurement: association by literature curation

Genes (14):
- DPP10 (dipeptidyl peptidase like 10)
- DPP4 (dipeptidyl peptidase 4)
- DPP9 (dipeptidyl peptidase 9)
- CXCL12 (C-X-C motif chemokine ligand 12)
- HNF1A (HNF1 homeobox A)
- DPP8 (dipeptidyl peptidase 8)
- HMGB1 (high mobility group box 1)
- SUMO1 (small ubiquitin like modifier 1)
- DPP3 (dipeptidyl peptidase 3)
- CASP3 (caspase 3)
- HBA1 (hemoglobin subunit alpha 1)
- TAC1 (tachykinin precursor 1)
- ADA (adenosine deaminase)
- DPP7 (dipeptidyl peptidase 7)
